congenital myopathy 13
Homo sapiens, Rat Genome Database disease ontology annotations

A congenital myopathy that is characterized by congenital weakness, arthrogryposis, cleft palate, ptosis, myopathic facies, short stature, kykphoscoliosis, talipes deformities and susceptibility to malignant hyperthermia provoked by anesthesia and that has material basis in homozygous mutation in the STAC3 gene on chromosome 12q13.

Identifier: DOID:0060346
Synonyms: Bailey-Bloch congenital myopathy; Baily-Bloch congenital myopathy; CMYO13; CMYP13; congenital myopathy cleft palate and malignant hyperthermia; congenital myopathy, with cleft palate and malignant hyperthermia
Parent terms: is a autosomal recessive disease; is a congenital myopathy; is a cleft palate; is a malignant hyperthermia
Evidence codes: EXP inferred from experiment; IAGP association of genotype and phenotype

Genes annotated directly (1):
- STAC3 (SH3 and cysteine rich domain 3): EXP from CTD; IAGP from OMIM; IAGP from ClinVar PMID:16199547; 5 more
